Set: SCAND1
Species: Homo sapiens
Database: Harmonizome dataset Pathway Commons Protein-Protein Interactions
Description: SCAN domain containing 1. This gene encodes a SCAN box domain-containing protein. The SCAN domain is a highly conserved, leucine-rich motif of approximately 60 aa originally found within a subfamily of zinc finger proteins. This gene belongs to a family of genes that encode an isolated SCAN domain, but no zinc finger motif. This protein binds to and may regulate the function of the transcription factor myeloid zinc finger 1B. Alternate splicing results in multiple transcript variants.[provided by RefSeq, Jan 2011] (NCBI Entrez Gene Database, 51282)
Link: http://www.ncbi.nlm.nih.gov/gene/51282
Set type: interacting protein
Association: protein-protein associations from low-throughput or high-throughput protein-protein interaction data
Measurement: association by data aggregation

Genes (19):
- ZNF397 (zinc finger protein 397)
- ZNF202 (zinc finger protein 202)
- ZNF24 (zinc finger protein 24)
- HNF4A (hepatocyte nuclear factor 4 alpha)
- ZNF165 (zinc finger protein 165)
- UBC (ubiquitin C)
- ZNF263 (zinc finger protein 263)
- NFE2 (nuclear factor, erythroid 2)
- ZKSCAN7 (zinc finger with KRAB and SCAN domains 7)
- MAPK3 (mitogen-activated protein kinase 3)
- MZF1 (myeloid zinc finger 1)
- MAX (MYC associated transcriptional regulator X)
- NRF1 (nuclear respiratory factor 1)
- ZSCAN20 (zinc finger and SCAN domain containing 20)
- ZSCAN32 (zinc finger and SCAN domain containing 32)
- TAF1 (TATA-box binding protein associated factor 1)
- MYC (MYC proto-oncogene, bHLH transcription factor)
- ZSCAN21 (zinc finger and SCAN domain containing 21)
- MAPK8 (mitogen-activated protein kinase 8)
